Set: regulation of dna damage checkpoint
Species: Homo sapiens
Database: Harmonizome dataset GO Biological Process Annotations
Description: Any process that modulates the frequency, rate or extent of a DNA damage checkpoint. (Gene Ontology, GO_2000001)
Link: http://amigo.geneontology.org/amigo/term/GO:2000001
Set type: biological process
Association: gene-biological process associations from curated gene annotations
Measurement: association by literature curation

Genes (11):
CCAR2, CRY1, CUL4A, DDX39B, FEM1B, RFWD3, RINT1, RNASEH2B, RPA2, THOC1, THOC5
